# negative regulation of Fc-gamma receptor signaling pathway involved in phagocytosis

Organism: Homo sapiens
Source: Gene Ontology annotations
Aspect: biological process
Evidence codes: IEA electronic annotation; ISS sequence or structural similarity

Any process that stops, prevents or reduces the frequency, rate or extent of Fc-gamma receptor signaling pathway involved in phagocytosis.

Genes annotated directly (1):
- APPL1 (adaptor protein, phosphotyrosine interacting with PH domain and leucine zipper 1): involved in, ISS; IEA

Identifier: GO:1905450
Synonyms: down regulation of Fc gamma receptor-dependent phagocytosis; down regulation of Fc-gamma receptor signaling pathway involved in phagocytosis; down regulation of Fc-gamma receptor signalling pathway involved in phagocytosis; down regulation of Fcgamma receptor-mediated phagocytosis; down regulation of IgG-mediated phagocytosis; down-regulation of Fc gamma receptor-dependent phagocytosis
Parent terms: is a negative regulation of immune system process; is a negative regulation of signal transduction; is a negative regulation of phagocytosis; is a regulation of Fc receptor mediated stimulatory signaling pathway
Regulates: negatively regulates Fc-gamma receptor signaling pathway involved in phagocytosis
